Organism: Homo sapiens
Source: Harmonizome dataset GeneRIF Biological Term Annotations
Set type: biological term
Association: gene-biological term associations from literature-supported statements describing functions of genes
Measurement: association by literature curation

Genes (39):
CXCL9 STAT1 PON1 GNL3 DDIT3 DNASE1 IL7R ALDH3A2 CHRM3 PDCD1 LTB IFNG IL23R CTLA4 PSMB1 IL17A NFKB1 TNF CRISP3 CTSS CD40 TNFSF13B PDPN IRF3 MECP2
IRF7 BAK1 CKAP4 CD274 HMCN1 CXCL10 PEBP1 LTA FBLN7 SSB IRF1 NEWENTRY IL7 SPTAN1

Gene set: sjogren
